Transcription factor: NFAT5 (nuclear factor of activated T cells 5)
Species: Homo sapiens
Database: ChEA3 tissue library, retina
Content: genes co-expressed with the factor in samples of this tissue

Co-expressed genes (299):
ERBB3, RAB3D, EREG, AC013467.1, RP13-492C18.2, SLCO4A1, TIMD4, DUXAP9, PAX8, CDCP1, AIMP1P2, CLDN1, RNF213, FGD6, IL6, CXCL2, DUXAP8, AADACL2, IRAK2, NCOA3, HAVCR1, AC013444.1, DNAJB6, PRKAG2, NFU1P2,
GCNT7, RP11-87N3.6, TNFSF18, ARHGEF5, CDK12, MRPL42P6, PAX2, RP11-429A20.2, RP11-686G8.1, CDC42P1, TRIML2, RPL23AP2, NEURL3, USP31, ARHGEF34P, NBEAP3, RP11-191L9.5, PLEK2, EIF3FP1, RESF1, CD40, MOCOS, HORMAD1, GDF15, FDX1P1,
ADAT1, AL109923.1, IL17C, NDUFA9P1, RBPMSLP, HMGB2P1, NUGGC, RARRES2P6, RP5-1049G16.4, RPS5P2, SRGAP1, HOXD10, HSPE1P26, RP11-613E4.5, RAB19, ACTL11P, MIDEAS, HOXD8, TYMP, STK4, OSMR, HOXD9, H2AB3, AC002075.3, FLNB,
PDZK1IP1, RAPGEF3, MICAL3, CXCL8, SERPIND1, KIAA1671, PSORS1C2, DRC10, ABCC3, SLC48A1, AL356585.1, AL356585.2, RP11-391L3.5, GNL3L, ZNF587P1, AC013410.1, RP3-323B6.1, CLDN4, PATJ, RP1-169P22.2, LAT2, CPSF1P1, OR2A7, ADGRG6, RP11-365D23.4,
TMEM40, CCNJP2, PTPRH, TCL1B, SHH, ITCH, PABPC1L, ITGB3, RP11-22B10.3, WNT7B, HNF1B, RP11-1029F8.1, PRSS22, RP11-231N9.1, RPS3P2, SERBP1P4, RP11-314N13.10, MCOLN3, LAMB3, DFFA, MKLN1, SFN, CTD-2372A4.1, SMG1P1, RP11-758B24.1,
PM20D1, HELZ2, CCL20, AREG, AQP7P1, ICAM1, CLDN11, RP11-467P22.5, NDUFB10P2, WDR59, HOXD11, RP11-248E9.7, AK3P5, GPRC5D, TNF, RP11-403I13.10, AC007919.19, ZFP64, RP11-164H5.1, RBM22P3, RP11-3K24.2, BLACE, CASR, BLZF2P, CLIP2,
RP11-182I10.1, ULBP1, IL18R1, BANF1P1, IER3, RP4-803A2.2, YBX1P8, RPL36AP33, YARS1, COX6CP1, RPL7P57, LAMC2, SFTPA1, IFITM9P, RP11-466H18.1, RP11-713C19.1, RP6-191P20.3, KLRC3, RP11-49I11.2, BOLL, ASIP, CBS, KMT2D, ARHGAP8, SPEN,
RP11-274J7.3, ZNFX1, TTPAL, CTD-2331H12.8, KLRC2, ATP6V0E1P1, SFTPA2, CXCL1, CATSPERZ, UBR4, THSD4, ERFE, NLRP3P1, RP11-182I10.2, JAK1, AL589743.1, FLCN, RP4-620E11.4, PLAU, TM4SF19, TARS1, RP13-492C18.1, CARS1P2, PDHA1P1, SECTM1,
SUCNR1, RP11-1029M24.4, NDUFA3P1, CD37, DOCK4, PSMD10P1, BTF3P6, TNFRSF10A, DDX3P1, BMS1P22, ASLP1, RP1-308E4.1, PISD, ARAFP1, DENND3, SLFNL1, MTND5P26, MTND1P32, GAPDHP39, SPATC1, RP11-462D18.2, SMCR8, MTCYBP32, CTA-313A17.2, CT45A3,
RP11-479F13.1, RELB, RP11-49I11.3, CGAS, NDUFB4P10, RP11-356I18.1, KLF4, ECE1, DMKN, RP11-210K20.6, RP11-864N7.2, PADI2, APOBEC3D, KLRC4, PPIAP16, RP11-627D16.2, TGFA, RP11-75A9.3, RP1-168P16.3, RPL12P14, MYEOV, PATL1, RP11-129B9.2, HMSD, RP11-252A24.2,
TINAGL1, SMYD4, ARHGEF16, RP11-303G3.6, RIGI, MTF1, STK10, SLCO2B1, FDPSP3, CTD-2535L24.2, ATXN2, H2AZP6, RP11-203M5.6, SLC16A5, EGFR, AC013410.2, SPDYE2, CBL, NFKBIZ, RPL36AP41, NUAK2, UGT2B7, IL12RB2, APOOP1, ADAP2,
RPS6KA1, PSD4, NFKBIA, MACROD2, SATB2, CEP104, ANKRD20A11P, RP11-411G7.2, RP11-93O14.1, HIGD1AP16, GHSR, ARRB1, TRIM7, HIGD1AP6, TLR2, AP000705.6, ICOSLG, SLC4A11, RP11-268G12.2, RP11-384L8.2, IFNAR2, RP11-643A5.1, HOXC9, TM4SF19-DYNLT2B
